Disease: atrial heart septal defect 4
Species: Caenorhabditis elegans
Database: Alliance of Genome Resources disease annotations
Description: An atrial heart septal defect type 4 that has material basis in mutation in the TBX20 gene.
Identifier: DOID:0110109
Synonyms: ASD4; atrial septal defect 4; TBX20-related condition; TBX20-RELATED DISORDER
Parent terms: is a atrial heart septal defect; is a genetic disease
Evidence codes: IEA electronic annotation

Associated genes (1):
- mab-9 (T-box protein 12): implicated via orthology, IEA based on TBX20 (Hsa)
